Organism: Homo sapiens
Source: ChEA3 tissue library, adipose
Content: genes co-expressed with the factor in samples of this tissue

Co-expressed genes (300):
CTD-2132H18.3, RP11-439K3.4, RP3-378P9.2, RPL12P46, MCRIP2P2, CXCL1P1, CTD-2526L21.2, TSPY15P, VN1R36P, DNM1P48, RP11-450H5.4, RP11-281H11.2, SQSTM1P1, RNF10P1, RP11-467I20.5, OR5H5P, RP11-102D18.1, RP11-616M22.9, RP11-484M3.5, KRTAP20-3, AARS1P1, ABC8-43014700C16.1, AC005042.1, AC006335.10, AC006499.9,
AC007322.3, AC007322.5, AC007742.3, AC008622.1, AC009121.1, LINC03052, AC010086.5, AC010141.8, AC010154.2, AC010518.3, AC011380.1, AC012363.1, AC016734.1, AC017019.1, AC018902.1, AC022210.1, AC026449.1, AC055866.1, AC063956.1, AC063956.2, AC069157.1, AC069499.1, AC073130.2, AC087651.1, AC091304.1,
AC097463.2, AC098784.1, AC104581.1, AC105009.1, AC126407.1, AC127391.3, AF196972.10, AL049872.1, AL133475.1, AL135842.1, AL138751.1, AL158839.1, AL162426.1, AL356135.1, AP000350.7, AP001506.1, AP001888.1, BTG4P1, CDY12P, CDY13P, CDY15P, CDY19P, CDY8P, CH17-184J24.2, CH17-184J24.3,
CH17-184J24.4, CH17-184J24.5, CH17-220P3.1, CH17-220P3.2, CH17-220P3.3, CH17-223I5.1, CH17-223I5.7, CLUHP2, COX6CP8, CR759815.1, CR847794.1, CT476828.1, CT476828.10, CT476828.12, CT476828.13, CT476828.14, CT476828.15, CT476828.16, CT476828.17, CT476828.18, CT476828.19, CT476828.2, CT476828.23, CT476828.24, CT476828.25,
CT476828.3, CT476828.4, CT476828.6, CT476828.7, CT476828.8, CT476828.9, CT47A10, CT47A2, CT47A3, CT47A4, CT47A5, CT47A6, CT47A8, CT47A9, CTA-125H2.3, CTD-2031P19.4, CTD-2057D4.2, CTD-2194M22.1, CTD-2230M5.1, CTD-2526A2.6, CTD-3216D2.4, CU104787.1, DASS-23B5.2, DAZ3, DEFB105B,
DEFB106B, DEFB113, DEFB117, DNAJC19P3, DNM1P30, DUX4L10, DUX4L11, DUX4L12, DUX4L14, DUX4L15, DUX4L21, DBET, FABP5P13, FCF1P9, GNG5P1, GS1-309P15.3, GU182338.2, GU182343.7, GU182353.5, GU182354.3, GU182354.5, GU182355.5, GU182358.3, GU182360.3, HLA-N,
HSFY6P, HSFY7P, HSFY8P, IGHD1-1, IGHD1-14, IGHD1-20, IGHD1-26, IGHD1-7, IGHD1OR15-1A, IGHD1OR15-1B, IGHD2-21, IGHD2OR15-2A, IGHD2OR15-2B, IGHD3-16, IGHD3-22, IGHD4-11, IGHD4-17, IGHD4-23, IGHD4-4, IGHD4OR15-4A, IGHD4OR15-4B, IGHD5-12, IGHD5-18, IGHD5-24, IGHD5-5,
IGHD5OR15-5A, IGHD5OR15-5B, IGHD6-13, IGHD6-19, IGHD6-25, IGHD6-6, IGHD7-27, IGHV1OR16-2, IGHVII-1-1, IGHVII-15-1, IGHVII-26-2, IGHVII-46-1, IGHVII-49-1, IGHVII-53-1, IGHVII-62-1, IGHVII-65-1, IGHVII-67-1, IGHVIII-22-2, IGHVIII-25-1, IGHVIII-26-1, IGHVIII-47-1, IGHVIII-5-1, IGHVIII-5-2, IGHVIII-67-2, IGHVIII-82,
IGHVIV-44-1, IGKV1-22, IGKV1-35, IGKV2-19, IGKV2-38, IGKV2D-19, IGKV2D-36, IGKV3-34, IGLV3-30, IGLV3-31, IGLVI-42, IGLVIV-66-1, IGLVVI-22-1, KB-1582A10.2, KRT18P53, KRTAP19-10P, KRTAP19-11P, KRTAP19-9P, KRTAP20-4, KRTAP9-10P, KRTAP9-11P, KSR1P1, LL22NC03-23C6.15, LL22NC03-84E4.8, MED13P1,
MICG, MOB1AP2, MRPS18BP1, MTCO1P56, MTCO2P32, MTCO3P46, MTND1P1, MTND2P3, MTND3P3, MTND6P1, NMTRS-TGA3-1, NUP210P2, OFD1P13Y, OFD1P16Y, OFD1P9Y, OR2AD1P, OR2AS2P, OR2B4P, OR4M2, OR5T1, OR5T2, OR5T3, OR8I4P, PGBD4P5, PRAMEF28P,
PRAMEF35P, PRYP2, RAB9AP2, RAB9AP5, RBBP4P6, RBMY2KP, RBMY3AP, REXO1L5P, REXO1L9P, RP1-197O17.3, RP1-300I2.3, RP1-37N7.7, RP1-66C13.1, RP1-66C13.2, RP1-81D8.6, RP1-85D24.4, RP1-91N13.1, RP11-105L10.1, RP11-108F14.1, RP11-110F24.1, RP11-118E9.1, RP11-12K11.1, RP11-1437A8.2, RP11-1437A8.7, RP11-144A16.5,
RP11-145M9.2, RP11-147B8.2, RP11-147B8.3, RP11-157B13.10, RP11-17E15.1, RP11-192B18.1, RP11-196I18.2, RP11-19P22.3, RP11-23E10.5, RP11-23E10.7, RP11-248E9.4, RP11-25L5.2, RP11-265D19.8, RP11-266I3.7, RP11-27G13.5, RP11-31A23.1, RP11-324E6.8, RP11-338I24.1, RP11-344N17.13, RP11-359P18.8, RP11-363E6.1, RP11-366N18.5, RP11-370P15.1, RP11-373F14.1, RP11-373F14.2

Transcription factor: NKX1-1 (NK1 homeobox 1)
